GO term: GTPase activator activity
Species: Candida tropicalis MYA-3404
Database: Gene Ontology annotations
Description: Binds to and increases the activity of a GTPase, an enzyme that catalyzes the hydrolysis of GTP.
Identifier: GO:0005096
Synonyms: GAP activity
Parent terms: is a enzyme activator activity; is a GTPase regulator activity
Aspect: molecular function
Evidence codes: IEA electronic annotation

Genes annotated directly: enables, IEA (11):
- AGE3 (Age3p)
- BEM2 (Bem2p)
- BEM3 (Bem3p)
- BUD2 (Bud2p)
- IQG1 (Iqg1p)
- IRA2 (Ras GTPase activating protein)
- LRG1 (Lrg1p)
- RGA2 (Rga2p)
- RGD1 (Rgd1p)
- SST2 (GTPase-activating protein)
- TSC2 (Tsc2p)
